kidney epithelium development
Macaca mulatta, Gene Ontology annotations

The process whose specific outcome is the progression of an epithelium in the kidney over time, from its formation to the mature structure. An epithelium is a tissue that covers the internal or external surfaces of an anatomical structure.

Identifier: GO:0072073
Parent terms: is a epithelium development; part of kidney development
Child terms with annotated genes: nephron epithelium development (55); renal vesicle development (8); mesonephric epithelium development (40); nephric duct development (7); metanephric epithelium development (13)
Aspect: biological process
Evidence codes: IEA electronic annotation

Genes annotated directly (1):
- KANK2 (KN motif and ankyrin repeat domains 2): involved in, IEA

Further genes annotated to more specific terms (72):
- SLIT2 (slit guidance ligand 2)
- SIX2 (SIX homeobox 2)
- OSR1 (odd-skipped related transcription factor 1)
- EDN1 (endothelin 1)
- SALL1 (spalt like transcription factor 1)
- MTSS1 (MTSS I-BAR domain containing 1)
- PROM1 (prominin 1)
- DLL1 (delta like canonical Notch ligand 1)
- KLF15 (KLF transcription factor 15)
- FGF1 (fibroblast growth factor 1)
- CER1 (cerberus 1, DAN family BMP antagonist)
- NPHS1 (NPHS1 adhesion molecule, nephrin)
- PECAM1 (platelet and endothelial cell adhesion molecule 1)
- GREM1 (gremlin 1, DAN family BMP antagonist)
- TFAP2B (transcription factor AP-2 beta)
- SMAD6 (SMAD family member 6)
- HES5 (hes family bHLH transcription factor 5)
- LGR4 (leucine rich repeat containing G protein-coupled receptor 4)
- SMAD7 (SMAD family member 7)
- NOTCH2 (notch receptor 2)
- UMOD (uromodulin)
- MYO1E (myosin IE)
- MAGI2 (membrane associated guanylate kinase, WW and PDZ domain containing 2)
- CRLF1 (cytokine receptor like factor 1)
- SMAD2 (SMAD family member 2)
- SMO (smoothened, frizzled class receptor)
- HES1 (hes family bHLH transcription factor 1)
- BMP2 (bone morphogenetic protein 2)
- SFRP1 (secreted frizzled related protein 1)
- PKD1 (polycystin 1, transient receptor potential channel interacting)
- CD34 (CD34 molecule)
- TGFB1 (transforming growth factor beta 1)
- SMAD5 (SMAD family member 5)
- WNT11 (Wnt family member 11)
- BMPER (BMP binding endothelial regulator)
- EPCAM (epithelial cell adhesion molecule)
- NOG (noggin)
- LOC114673061
- BMP7 (bone morphogenetic protein 7)
- GATA3 (GATA binding protein 3)
- SMAD1 (SMAD family member 1)
- FOXD1 (forkhead box D1)
- EDNRA (endothelin receptor type A)
- HEYL (hes related family bHLH transcription factor with YRPW motif like)
- FOXC1 (forkhead box C1)
- WT1 (WT1 transcription factor)
- KLHL3 (kelch like family member 3)
- PAX8 (paired box 8)
- PTPRO (protein tyrosine phosphatase receptor type O)
- SOX9 (SRY-box transcription factor 9)
- HS3ST3A1 (heparan sulfate-glucosamine 3-sulfotransferase 3A1)
- PKD2 (polycystin 2, transient receptor potential cation channel)
- FGF2 (fibroblast growth factor 2)
- PAX2 (paired box 2)
- HNF1B (HNF1 homeobox B)
- SIX1 (SIX homeobox 1)
- GPC3 (glypican 3)
- BMP4 (bone morphogenetic protein 4)
- KIF26B (kinesin family member 26B)
- SMAD3 (SMAD family member 3)
- ARG2 (arginase 2)
- IRX3 (iroquois homeobox 3)
- LHX1 (LIM homeobox 1)
- JAG1 (jagged canonical Notch ligand 1)
- FOXJ1 (forkhead box J1)
- NPHS2 (NPHS2 stomatin family member, podocin)
- IRX2 (iroquois homeobox 2)
- NOTCH1 (notch receptor 1)
- CALB1 (calbindin 1)
- IRX1 (iroquois homeobox 1)
- WNK4 (WNK lysine deficient protein kinase 4)
- BASP1 (brain abundant membrane attached signal protein 1)
